extracellular space
Homo sapiens, Harmonizome dataset GO Cellular Component Annotations 2015

That part of a multicellular organism outside the cells proper, usually taken to be outside the plasma membranes, and occupied by fluid. (Gene Ontology, GO_0005615)

Link: http://amigo.geneontology.org/amigo/term/GO:0005615
Set type: cellular component

Genes (1111):
A1BG, ABCA3, ABI3BP, ACE, ACE2, ACHE, ACP3, ACTA1, ACTA2, ACTB, ACTBL2, ACTC1, ACTG1, ACTG2, ACTN1, ACTN4, ADA, ADA2, ADAM9, ADAMTS13, ADAMTS20, ADAMTS3, ADAMTS4, ADAMTS9, ADCYAP1,
ADGRE3, ADGRE5, ADIPOQ, ADM, ADNP, AEBP1, AFM, AFP, AGRN, AGRP, AGT, AHSG, AIFM2, AIMP1, AKR1A1, AKR1B1, ALB, ALDH3A1, ALDOA, ALOX5, ALPL, AMBP, AMH, AMN, AMY2A,
ANG, ANGPT1, ANGPT2, ANGPT4, ANGPTL1, ANGPTL2, ANGPTL3, ANGPTL4, ANOS1, ANPEP, ANXA1, ANXA13, ANXA2, AOC1, APCS, APLN, APOA1, APOA5, APOB, APOC2, APOC3, APOD, APOE, APOH, APOL1,
APOL4, APOO, APP, AREG, ARG1, ARSA, ARSG, ARTN, ASIP, ATP4A, ATRN, ATXN10, AVP, AXL, AZGP1, B2M, B4GALT1, BDNF, BGLAP, BIVM, BLOC1S1, BMP1, BMP10, BMP15, BMP2,
BMP3, BMP4, BMP5, BMP6, BMP7, BMP8A, BMP8B, BMPER, BMPR2, BPIFA1, BPIFB1, BTC, BTD, BTN1A1, C1QBP, C1QC, C1QL4, C1QTNF1, C1QTNF12, C1QTNF2, C1QTNF3, C1QTNF4, C1QTNF6, C1QTNF7, C1RL,
C2, C3, C4BPA, C4BPB, C5, C8A, C8B, C9orf72, CA2, CA6, CABP1, CALCA, CALR, CAMP, CARTPT, CBLIF, CBLN2, CBLN3, CBLN4, CBR3, CCBE1, CCK, CCL1, CCL11, CCL13,
CCL14, CCL15, CCL16, CCL17, CCL18, CCL19, CCL2, CCL20, CCL21, CCL22, CCL23, CCL24, CCL25, CCL26, CCL27, CCL28, CCL3, CCL5, CCL7, CCL8, CCN2, CCN4, CCN5, CCN6, CD109,
CD14, CD36, CD40, CD40LG, CD59, CD5L, CD70, CD9, CDH13, CDK13, CEACAM8, CEP164, CER1, CES1, CES2, CES3, CES4A, CES5A, CETP, CFAP58, CFB, CFD, CFH, CFHR1, CFHR3,
CFI, CFL1, CFL2, CFP, CHEK1, CHI3L1, CHI3L2, CHIA, CHID1, CHIT1, CHRD, CHRDL2, CILP, CKLF, CLCA1, CLEC11A, CLEC3B, CLIC1, CLU, CMA1, CMTM1, CMTM2, CMTM3, CMTM4, CMTM5,
CMTM6, CMTM7, CMTM8, CNOT1, CNP, CNTF, COL12A1, COL14A1, COL15A1, COL18A1, COL1A1, COL1A2, COL20A1, COL25A1, COL2A1, COL3A1, COL6A2, COL6A3, COL7A1, COLQ, COMP, COPA, CORT, CP, CPA1,
CPAMD8, CPB2, CPN1, CPNE9, CPQ, CPXM1, CPXM2, CRELD2, CRH, CRHBP, CRIPTO, CRISP1, CRISP2, CRISP3, CRLF1, CRP, CRTAP, CSF1, CSF2, CSF3, CSN2, CSN3, CST1, CST2, CST3,
CST4, CSTA, CSTB, CTBS, CTF1, CTHRC1, CTRB2, CTRL, CTSB, CTSC, CTSD, CTSG, CTSH, CTSK, CTSL, CTSS, CTSV, CTSZ, CX3CL1, CXCL1, CXCL10, CXCL11, CXCL12, CXCL13, CXCL14,
CXCL16, CXCL2, CXCL3, CXCL5, CXCL6, CXCL8, CXCL9, CYTL1, DAG1, DCN, DDB1, DDR1, DEFA3, DEFA4, DEFA5, DEFA6, DEFB1, DHH, DIPK2A, DKK1, DKK2, DKK3, DKKL1, DLG3, DLK1,
DMBT1, DMKN, DMXL2, DPEP1, DPT, DPYSL3, DSCAML1, DYNC2I1, EBI3, ECM1, ECRG4, EDDM3A, EDN1, EDN2, EDN3, EEF1A1, EFEMP1, EGF, EGFL6, EGFL7, EGFR, EIF2A, ELFN2, ELOA, ENDOU,
ENG, ENO1, ENO2, ENO3, ENOX1, ENOX2, ENPP1, ENPP2, ENTPD6, EPGN, EPO, ERAP1, ERBB3, EREG, ERFE, ESF1, EZR, F11, F12, F2, F3, F5, F7, F8, FABP3,
FAM184A, FAM20C, FAM3B, FAP, FASLG, FBLN1, FBLN5, FBN1, FETUB, FGA, FGB, FGF1, FGF10, FGF12, FGF16, FGF17, FGF18, FGF2, FGF22, FGF23, FGF5, FGF6, FGF9, FGFBP1, FGFBP2,
FGG, FJX1, FKRP, FKTN, FLRT1, FLRT2, FLRT3, FLT1, FLT3LG, FMOD, FN1, FREM3, FRMD4B, FRMD7, FRZB, FSTL1, FSTL3, FUCA2, FURIN, GAL, GAS6, GC, GCG, GCNT1, GDF1,
GDF10, GDF11, GDF15, GDF2, GDF3, GDF5, GDF6, GDF7, GDF9, GFRA4, GGH, GGT1, GH1, GHR, GHRH, GHRL, GIP, GLDN, GLE1, GNB2, GNL1, GNL3, GNLY, GNRH1, GOLM1,
GPC1, GPC2, GPC3, GPC4, GPC5, GPC6, GPI, GPLD1, GPRC5B, GPX3, GPX5, GREM1, GREM2, GRN, GRP, GSN, GSTP1, H2BC11, H2BC12, H2BC21, HABP2, HAPLN3, HBEGF, HDGF, HGF,
HGFAC, HILPDA, HJV, HMGB1, HMGB2, HMOX1, HMSD, HP, HPX, HSPA8, HSPB1, HSPD1, HSPG2, HTRA1, HYAL1, IAPP, IBSP, ICAM1, ICAM4, IDE, IFNA10, IFNA14, IFNA16, IFNA17, IFNA2,
IFNA21, IFNA4, IFNA5, IFNA6, IFNA7, IFNA8, IFNAR2, IFNB1, IFNE, IFNG, IFNK, IFNL1, IFNL2, IFNL3, IFNL4, IFNW1, IGF1, IGF2, IGF2R, IGFALS, IGFBP1, IGFBP2, IGFBP3, IGFBP4, IGFBP5,
IGFBP6, IGFBP7, IGFL1, IGFL4, IHH, IK, IL10, IL11, IL12A, IL12B, IL13, IL13RA2, IL15, IL15RA, IL16, IL17A, IL17B, IL17C, IL17D, IL17F, IL18, IL18BP, IL19, IL1A, IL1B,
IL1RN, IL2, IL20, IL21, IL22, IL22RA2, IL24, IL25, IL26, IL27, IL3, IL31, IL32, IL33, IL34, IL36A, IL36B, IL36G, IL36RN, IL37, IL38, IL4, IL4R, IL5, IL5RA,
IL6, IL7, IL9, IL9R, INA, INHBB, INHBC, INHBE, INS, INSL3, INSL4, IRAK4, IRF2BPL, ITM2B, JAM3, JCHAIN, KAT2A, KATNIP, KDSR, KIT, KITLG, KL, KLHL17, KLHL34, KLK11,
KLK12, KLK13, KLK14, KLK5, KLK6, KLK8, KLKB1, KNG1, KRIT1, KRT1, KRT10, KRT2, KRT31, KRT33A, KRT33B, KRT35, KRT78, KRT81, KRT83, KRT85, KRT86, KRT9, LACRT, LALBA, LAMA1,
LAMA5, LAMB1, LAMC1, LAMC2, LBP, LCAT, LCN1, LCN2, LCP1, LECT2, LEFTY1, LEFTY2, LEP, LGALS1, LGALS3, LGALS3BP, LGALS8, LGI4, LIF, LIME1, LIPC, LIPG, LIPH, LMAN2, LMCD1,
LOC102724334, LOX, LOXL1, LOXL2, LOXL3, LOXL4, LPL, LPO, LRG1, LRIG3, LRRC17, LRRC4C, LRRK2, LTA, LTB, LTBP2, LTBP4, LTF, LUM, LY86, LY96, LYPD3, LYZ, MANF, MASP1,
MBL2, MCAM, MCF2L, MDGA1, MDH1, MECP2, MEP1A, MEP1B, MERTK, METRN, METRNL, MFGE8, MFNG, MIA, MICA, MIF, MISO1, MMEL1, MMP10, MMP13, MMP2, MMP20, MMP3, MMP7, MMP8,
MMP9, MMRN2, MOV10, MPO, MRGPRD, MROH7, MRPL18, MS4A1, MSLN, MSMB, MSMP, MSN, MSTN, MTCL1, MTCL2, MTCL3, MTHFD2, MTMR4, MTUS1, MUC1, MUC13, MUC16, MUC4, MUC5B, MYDGF,
MYOC, NAMPT, NAPSA, NAXE, NCOA5, NDP, NDUFAF7, NENF, NGF, NLGN1, NLGN2, NLGN3, NLGN4X, NLGN4Y, NODAL, NOG, NPFF, NPPA, NPPB, NPPC, NPY, NRG2, NRG3, NRG4, NRP1,
NUCB1, NUCB2, OAS3, OGN, OLFM1, OLFM3, OLFM4, OPRPN, ORM1, ORM2, OSM, OSTN, OTOG, OTOP1, OXT, PATE2, PATE4, PCOLCE, PCSK1, PCSK1N, PCSK2, PCSK5, PCSK6, PCSK9, PDE4C,
PDGFA, PDGFB, PDGFC, PDZD7, PECAM1, PF4, PF4V1, PGC, PGF, PI16, PIGR, PIP, PKHD1L1, PLA2G1B, PLA2G2A, PLA2G3, PLAT, PLAU, PLEKHH3, PLG, PLTP, PMPCA, PNLIPRP1, PNLIPRP2, PODN,
PODXL, POMC, PON1, PON3, POP1, POSTN, POTEE, POTEF, POTEI, POTEJ, PPBP, PPFIBP2, PPIA, PPP1R1A, PPT1, PPY, PRDX1, PRDX4, PRDX5, PRDX6, PRG4, PRKAG2, PRKAG3, PROM1, PROS1,
PRR4, PRSS2, PRSS3, PRSS33, PRSS8, PRTG, PRTN3, PSAP, PSPN, PTGDS, PTGIS, PTH, PTHLH, PTN, PTPRG, PTPRR, PTX3, PVR, PXDN, PXDNL, PYY, QSOX1, RAB11FIP4, RALGAPA2, RAMP1,
RBBP8NL, RBMX, RBP3, RBP4, RDX, REG3A, RELN, REN, RETN, RNASE3, RNASET2, RNLS, RNPEP, RPL39, RS1, RSPO1, RSPO2, RSPO3, RSPO4, RTN3, S100A11, S100A13, S100A4, S100A8, S100A9,
S100B, SAA1, SAA2, SAA4, SCG2, SCGB1A1, SCGB1D1, SCGB1D2, SCGB2A1, SCGB3A1, SCRG1, SCUBE1, SDCBP, SDF2, SECTM1, SELE, SELENBP1, SELENOP, SELP, SEMA3C, SEMA3E, SEMA3F, SEMA4C, SEMA4D, SEMG1,
SEMG2, SERPINA1, SERPINA10, SERPINA11, SERPINA12, SERPINA3, SERPINA4, SERPINA5, SERPINA6, SERPINA7, SERPINA9, SERPINB1, SERPINB10, SERPINB11, SERPINB12, SERPINB13, SERPINB2, SERPINB3, SERPINB4, SERPINB5, SERPINB6, SERPINB7, SERPINB8, SERPINB9, SERPINC1,
SERPIND1, SERPINE1, SERPINE2, SERPINE3, SERPINF1, SERPINF2, SERPING1, SERPINH1, SERPINI1, SERPINI2, SEZ6, SFN, SFRP1, SFRP2, SFRP4, SFRP5, SFTPA1, SFTPA2, SFTPB, SFTPC, SFTPD, SH3BGRL, SHH, SIAE, SIL1,
SIPA1L3, SLF2, SLIT1, SLIT2, SLIT3, SLURP1, SMARCA4, SMPD1, SMPDL3A, SMPDL3B, SMR3B, SOD1, SOD3, SORD, SORL1, SOST, SOSTDC1, SPARC, SPARCL1, SPINK1, SPINT1, SPOCK1, SPON1, SPON2, SPP1,
SPTBN2, SPX, SRGN, SRPX2, SSC5D, SSH2, SSPOP, SST, ST14, STAG3, STC1, STC2, STOM, STX2, STX4, SULF1, SULF2, SUPT20HL2, TAC1, TAC3, TACSTD2, TCN1, TCN2, TCTN1, TF,
TFF1, TFF2, TFPI, TFRC, TG, TGFA, TGFB1, TGFB2, TGFB3, TGFBI, TGFBR3, TGS1, THBD, THBS1, THBS4, THNSL2, THPO, TIMM8B, TIMP1, TIMP2, TIMP3, TIMP4, TINAGL1, TLE2, TMC8,
TNC, TNF, TNFAIP2, TNFAIP6, TNFRSF11B, TNFRSF1A, TNFRSF6B, TNFRSF9, TNFSF10, TNFSF11, TNFSF13, TNFSF13B, TNFSF14, TNFSF15, TNFSF18, TNFSF4, TNFSF8, TNFSF9, TNXB, TPI1, TPO, TPSAB1, TPT1, TSKU, TSLP,
TST, TTBK2, TTR, TUT4, TWSG1, UBN2, UCMA, UCN2, UCN3, ULBP2, UMOD, UMODL1, USPL1, UTP11, UTS2, VASH1, VASN, VCAM1, VCAN, VEGFA, VEGFC, VEGFD, VGF, VSTM1, VTN,
VWA1, VWA2, VWC2, VWC2L, WFDC1, WFDC2, WNT1, WNT10A, WNT10B, WNT11, WNT16, WNT2, WNT2B, WNT3, WNT3A, WNT4, WNT5A, WNT5B, WNT6, WNT7A, WNT7B, WNT8A, WNT8B, WNT9A, WNT9B,
XCL1, XCL2, XDH, YARS1, YWHAZ, ZFC3H1, ZG16B, ZNF446, ZNF649, ZP3, ZSWIM5
